Organism: Homo sapiens
Source: miEAA, miRTarBase mature

microRNAs (25):
hsa-miR-1183, hsa-miR-136-3p, hsa-miR-3163, hsa-miR-34a-5p, hsa-miR-34c-5p, hsa-miR-3613-5p, hsa-miR-376a-5p, hsa-miR-4446-5p, hsa-miR-4482-3p, hsa-miR-449a, hsa-miR-449b-5p, hsa-miR-4666a-5p, hsa-miR-4760-5p, hsa-miR-5003-3p, hsa-miR-5188, hsa-miR-548aa, hsa-miR-548ap-3p, hsa-miR-548as-3p, hsa-miR-548at-3p, hsa-miR-548au-3p, hsa-miR-548ay-3p, hsa-miR-548t-3p, hsa-miR-7159-3p, hsa-miR-802, hsa-miR-8061

microRNA set: RWDD2A
